# guard cell development

Organism: Arabidopsis thaliana
Source: Gene Ontology annotations
Aspect: biological process
Evidence codes: IMP mutant phenotype

The process whose specific outcome is the progression of the guard cell over time, from its formation to the mature structure.

Genes annotated directly (1):
- AT1G27695 (glycine-rich protein): acts upstream of or within, IMP PMID:33884686

Further genes annotated to more specific terms (2):
GAUT10, GAUT11

Identifier: GO:0010441
Parent terms: is a cell development; part of guard cell differentiation
Child terms with annotated genes: guard cell morphogenesis (2)
